Relations of Homo sapiens NSL1 in curated interaction databases, through Pathway Commons

NSL1 interacts with ADNP (BioGRID) [PMID 24981860]; ADNP2 (BioGRID) [PMID 24981860]; ANXA1 (BioGRID) [PMID 26186194, 33961781]; AURKB (BioGRID) [PMID 20231385]; BRCA2 (BioGRID) [PMID 26186194]; BUB1 (IntAct/BioGRID) [PMID 20231385, 20360068, 21199919]; BUB1B (BioGRID) [PMID 20231385]; CBX1 (IntAct/BioGRID) [PMID 20231385, 24981860, 27705803, 35271311]; CBX3 (IntAct/BioGRID) [PMID 20231385, 21888893, 24981860, 27705803, 34079125]; CBX5 (BIND/IntAct/BioGRID/HPRD) [PMID 15502821, 20231385, 20562864, 24981860, 27705803, 32814053]; CHAF1A (BioGRID) [PMID 24981860]; CHAF1B (BioGRID) [PMID 24981860, 33961781]; CHAMP1 (BioGRID) [PMID 24981860]; CHD4 (BioGRID) [PMID 24981860]; CRNN (IntAct/BioGRID) [PMID 26186194, 28514442, 33961781]; DNAJB1 (BioGRID) [PMID 33957083]; DSN1 (BIND/IntAct/BioGRID/HPRD) [PMID 15502821, 15824131, 20231385, 20404110, 23334297, 24981860 and 5 more]; EHMT1 (BioGRID) [PMID 24981860]; EHMT2 (BioGRID) [PMID 24981860]; G6PC1 (IntAct/BioGRID) [PMID 21988832]; GAS2L1 (HPRD) [PMID 15824131]; H3-3A (BioGRID) [PMID 36089195]; H3-3B (BioGRID) [PMID 36089195]; H3C1 (BioGRID) [PMID 36089195]; H3C10 (BioGRID) [PMID 36089195].
NSL1 interacts with H3C11 (BioGRID) [PMID 36089195]; H3C12 (BioGRID) [PMID 36089195]; H3C2 (BioGRID) [PMID 36089195]; H3C3 (BioGRID) [PMID 36089195]; H3C4 (BioGRID) [PMID 36089195]; H3C6 (BioGRID) [PMID 36089195]; H3C7 (BioGRID) [PMID 36089195]; H3C8 (BioGRID) [PMID 36089195]; HNF4A (BIND) [PMID 14988562]; HSP90AA1 (BioGRID) [PMID 20404110]; HSPA4 (BioGRID) [PMID 35271311]; KNL1 (IntAct/BioGRID) [PMID 20231385, 21199919, 23334297, 24981860, 26186194, 26496610 and 2 more]; LRIF1 (BioGRID) [PMID 24981860]; LRRK2 (IntAct/BioGRID) [PMID 24510904]; MAD2L1 (BioGRID) [PMID 20231385]; MIS12 (BIND/IntAct/BioGRID/HPRD) [PMID 15371340, 15502821, 15824131, 20231385, 20360068, 21199919 and 7 more]; NDC80 (IntAct/BioGRID/HPRD) [PMID 15824131, 20231385, 21199919, 22939629, 26186194, 28514442 and 1 more]; NUF2 (IntAct/BioGRID) [PMID 26186194, 26496610, 28514442, 33961781, 35271311]; PCGF6 (BioGRID) [PMID 24981860]; PMF1 (IntAct/BioGRID) [PMID 21199919, 24981860, 26186194, 28514442, 33961781]; POGZ (BioGRID) [PMID 24981860]; PPP1CC (BioGRID) [PMID 30344098]; RBBP4 (BioGRID) [PMID 24981860]; RPS19BP1 (BioGRID) [PMID 24981860]; S100A2 (BioGRID) [PMID 33961781].
NSL1 interacts with S100P (BioGRID) [PMID 33961781]; SCAI (BioGRID) [PMID 24981860]; SGO1 (BioGRID) [PMID 20231385, 24981860]; SPC24 (IntAct/BioGRID/HPRD) [PMID 15824131, 24981860, 26186194, 26496610, 28514442, 33961781]; SPC25 (IntAct/BioGRID) [PMID 26186194, 28514442, 33961781]; SPRR3 (IntAct/BioGRID) [PMID 26186194, 28514442, 33961781]; SUGT1 (BioGRID) [PMID 20404110, 22869522]; TGFBR2 (IntAct) [PMID 32814053]; TPST2 (BioGRID) [PMID 33961781]; WIZ (BioGRID) [PMID 24981860]; YBEY (BioGRID) [PMID 24981860]; YWHAZ (IntAct/BioGRID) [PMID 26496610]; ZG16B (IntAct/BioGRID) [PMID 26186194, 28514442]; ZNF644 (BioGRID) [PMID 24981860]; ZWINT (IntAct/BioGRID/HPRD) [PMID 15824131, 20231385, 20360068, 21199919, 24981860, 26186194 and 3 more].
NSL1 is in a complex with CBX5 (CORUM) [PMID 15502821]; DSN1 (IntAct/CORUM) [PMID 14681455, 15502821, 21633384, 23418356]; MIS12 (IntAct/CORUM) [PMID 14681455, 15502821, 21633384, 23418356]; PMF1 (IntAct/CORUM) [PMID 14681455, 15502821, 21633384, 23418356]; ZWINT (CORUM) [PMID 15502821].